Organism: Homo sapiens
Source: Harmonizome dataset DGIdb Drug Targets 2026
Set type: drug
Association: protein-drug associations by data aggregation and curation
Measurement: association by data aggregation

Genes (11):
- XBP1 (X-box binding protein 1)
- GPR55 (G protein-coupled receptor 55)
- PAX8 (paired box 8)
- POLH (DNA polymerase eta)
- GLP1R (glucagon like peptide 1 receptor)
- SMAD3 (SMAD family member 3)
- ATXN2 (ataxin 2)
- IDH1 (isocitrate dehydrogenase (NADP(+)) 1)
- MAPT (microtubule associated protein tau)
- GMNN (geminin DNA replication inhibitor)
- NFE2L2 (NFE2 like bZIP transcription factor 2)

Set: ANGUSTIBALIN
Link: https://dgidb.org/results?searchType=drug&searchTerms=ANGUSTIBALIN
